HEART FAILURE
Homo sapiens, Enrichr library GWAS Catalog 2025

Set type: genes mapped to variants associated with a trait
Resource: https://www.ebi.ac.uk/gwas

Genes (28):
- ABO (ABO, alpha 1-3-N-acetylgalactosaminyltransferase and alpha 1-3-galactosyltransferase)
- AGAP5 (ArfGAP with GTPase domain, ankyrin repeat and PH domain 5)
- ATXN2 (ataxin 2)
- BAG3 (BAG cochaperone 3)
- BCHE (butyrylcholinesterase)
- BTG1 (BTG anti-proliferation factor 1)
- CDKN1A (cyclin dependent kinase inhibitor 1A)
- CELSR2 (cadherin EGF LAG seven-pass G-type receptor 2)
- CH25H (cholesterol 25-hydroxylase)
- EVX1 (even-skipped homeobox 1)
- FAM241A (family with sequence similarity 241 member A)
- FTO (FTO alpha-ketoglutarate dependent dioxygenase)
- GNA15 (G protein subunit alpha 15)
- KLHL3 (kelch like family member 3)
- LPA (lipoprotein(a))
- LRIG3 (leucine rich repeats and immunoglobulin like domains 3)
- MOB3B (MOB kinase activator 3B)
- PITX2 (paired like homeodomain 2)
- PRICKLE1 (prickle planar cell polarity protein 1)
- RPUSD4 (RNA pseudouridine synthase D4)
- SH3GL2 (SH3 domain containing GRB2 like 2, endophilin A1)
- SHTN1 (shootin 1)
- SNX16 (sorting nexin 16)
- SURF1 (SURF1 cytochrome c oxidase assembly factor)
- SYNPO2L (synaptopodin 2 like)
- TBC1D4 (TBC1 domain family member 4)
- TMTC1 (transmembrane O-mannosyltransferase targeting cadherins 1)
- USP3 (ubiquitin specific peptidase 3)
